vitamin e deficiency
Homo sapiens, Harmonizome dataset GWASdb SNP-Phenotype Associations

Link: http://jjwanglab.org/gwasdb/gwasdb2/gwasdb2/go_trait/HP:0100513
Set type: phenotype
Association: gene-phenotype associations by manual GWAS curation
Measurement: genetic association by data aggregation from genome-wide association and other genetic association studies

Genes (22):
CYP4F2, BUD13, NKAIN3, CYP4F11, LOC100507144, BRAF, P3H3, SLC6A1, ZNF441, ST6GALNAC5, CTSH, MYH11, TMBIM4, SPARCL1, GGH, ABCC8, CSMD1, SLC44A3, PRMT8, SPRED2, CHIT1, ALDH3B1
